CXXC1 (CXXC finger protein 1)
Homo sapiens, TFLink, small-scale evidence

Targets (1):
- CDKN1A (cyclin dependent kinase inhibitor 1A): chromatin immunoprecipitation assay, inferred by curator [GTRD, IntAct_via_DoRothEA]; PMID 23870121, 27924024, 24234451
